arginase activity
Candida albicans SC5314, Gene Ontology annotations

Catalysis of the reaction: L-arginine + H2O = L-ornithine + urea.

Identifier: GO:0004053
Parent terms: is a hydrolase activity, acting on carbon-nitrogen (but not peptide) bonds, in linear amidines
Aspect: molecular function
Evidence codes: IBA biological aspect of ancestor; IMP mutant phenotype

Genes annotated directly (1):
- CAR1 (arginase): enables, IMP PMID:32788384; IBA
